# malate dehydrogenase (decarboxylating) (NAD+) activity

Organism: Escherichia coli K-12
Source: Gene Ontology annotations
Aspect: molecular function
Evidence codes: IDA direct assay; IEA electronic annotation

Catalysis of the reaction: (S)-malate + NAD+ = pyruvate + CO2 + NADH.

Genes annotated directly (1):
- maeA (malate dehydrogenase (oxaloacetate-decarboxylating)): enables, IDA PMID:9212416; IEA

Identifier: GO:0004471
Synonyms: malate dehydrogenase (oxaloacetate-decarboxylating) activity
Parent terms: is a malic enzyme activity; is a oxidoreductase activity, acting on the CH-OH group of donors, NAD or NADP as acceptor
